Organism: Mus musculus
Source: Rat Genome Database disease ontology annotations
Evidence codes: IAGP association of genotype and phenotype; IMP mutant phenotype; ISO sequence orthology

Genes annotated directly (3):
- Man2b1 (mannosidase 2, alpha B1): ISO from ClinVar
- Pex16 (peroxisomal biogenesis factor 16): ISO from ClinVar PMID:25741868
- Mmut (methylmalonyl-Coenzyme A mutase): IAGP from MouseDO; IMP PMID:17937813; ISO from CTD; 3 more | treatment, IMP PMID:19861951

Disease: methylmalonic aciduria due to methylmalonyl-CoA mutase deficiency
A methylmalonic acidemia characterized by accumulation of methylmalonic acid in the blood that is unresponsive to vitamn B12 therapy and that has material basis in mutation in the MUT gene on chromosome 6p12.3.
Identifier: DOID:0060740
Synonyms: MAMM; methylmalonic acidemia due to methylmalonyl-CoA mutase deficiency; MMA due to MCM Deficiency; vitamin B12-unresponsive methylmalonic aciduria
Parent terms: is a methylmalonic acidemia
